Organism: Rattus norvegicus
Source: miRDB v6.0
Method: targets predicted by MirTarget, scored from 50 to 100; a score above 80 is most likely real

Predicted targets, score 80 to 90 (199):
9330159F19Rikl, Abcg5, Abl1, Adamts9, Aff4, Aida, Apaf1, Arf4, Arhgef3, Arl13b, Asah1, Asb3, Atosa, Atp2a2, Atp2b2, Atp6v0d1, Atp6v1c1, B3gnt5, B4galt6, Bcl2l11, Becn1, Bmp5, Cables1, Calcr, Camk2d,
Capza1, Cars1, Cbfb, Cblb, Ccdc43, Ccnk, Cdc37l1, Cfap68, Chst1, Cmah, Cnot9, Coq3, Crhbp, Cul2, Cyp2a2, Cyria, Ddit4, Ddx19b, Dennd10, Dll4, Dock7, Dolpp1, Dpy19l1, Dpy19l4, Dsc2,
Ebf2, Ednra, Elmod2, Epb41l3, Etaa1, Exo5, Fam110b, Fam43a, Fbxo42, Fign, Fkbp3, Foxb1, Foxd1, Fst, Gabarapl2, Galnt2, Garre1, Gfpt2, Gja1, Gnai1, Gnpda2, Gpm6b, Gria2, Gtf2h4, Gucy2c,
Haus4, Hells, Idh1, Impact, Irf4, Irs1, Irx4, Itfg1, Itga6, Josd1, Kcnj6, Kctd8, Kdm3a, Ksr1, Kxd1, Lefty1, Lin28a, Lipi, Lpar3, Lrfn2, Lrrc17, Lrrc28, Lrrc40, Lrrc61, Lrrc8d,
Mab21l1, Macroh2a1, Maml1, Man1a2, Marchf6, Mboat1, Me1, Meig1, Meox2, Mex3b, Mims2, Mmd, Mtdh, Myh11, Nap1l5, Nav3, Ndel1, Necap1, Nedd4, Nedd4l, Nefl, Neurod1, Nfatc3, Nhlh2, Niban3,
Nkx2-2, Nt5e, Ntng1, Nus1, Omg, P2ry10b, P4ha2, Pank3, Pcgf5, Pdcd10, Per2, Phtf2, Plpp6, Ppfia2, Ppp1r12a, Ppp3ca, Ppp3cb, Ppp4r4, Prickle1, Prl7a4, Ptp4a1, Rab15, Rab33b, Rab38, Rab4b,
Rad23b, Rai14, Rbm25, Reep3, Rps6ka2, Sack1f, Scn8a, Scn9a, Sec61a2, Septin8, Siah2, Slc35c1, Slc35d3, Slc38a2, Smad1, Smc5, Snai1, Snx10, Snx18, Sos1, Stag2, Syngr3, Tasp1, Tbl1xr1, Tdg,
Tenm3, Terb2, Tfdp1, Tmed2, Tmeff1, Tmem175, Tmem200a, Ube2i, Ube2j1, Ubn1, Unc5c, Usp45, Usp47, Vip, Vkorc1l1, Wdr82, Wipf1, Ypel5, Zbtb39, Zcchc24, Zdhhc21, Zfp608, Zfp709l1, Zup1

Predicted targets, score 90 to 100 (138):
- Abcd2 (ATP binding cassette subfamily D member 2)
- Actc1 (actin, alpha, cardiac muscle 1)
- Actr1a (actin related protein 1A)
- Adam19 (ADAM metallopeptidase domain 19)
- Adra2a (adrenoceptor alpha 2A)
- Afap1l2 (actin filament associated protein 1-like 2)
- Ankhd1 (ankyrin repeat and KH domain containing 1)
- Ankrd17 (ankyrin repeat domain 17)
- Ano4 (anoctamin 4)
- Ap3s1 (adaptor related protein complex 3 subunit sigma 1)
- Arid4a (AT-rich interaction domain 4A)
- Ascc3 (activating signal cointegrator 1 complex subunit 3)
- Azin1 (antizyme inhibitor 1)
- Bnc1 (basonuclin zinc finger protein 1)
- Bnip3l (BCL2 interacting protein 3 like)
- Brd1 (bromodomain containing 1)
- Btnl5 (butyrophilin-like 5)
- Btnl7 (butyrophilin-like 7)
- C9orf72 (C9orf72, member of C9orf72-SMCR8 complex)
- Calu (calumenin)
- Capn5 (calpain 5)
- Capn7 (calpain 7)
- Ccne2 (cyclin E2)
- Ccnjl (cyclin J-like)
- Ccnt2 (cyclin T2)
- Celsr3 (cadherin, EGF LAG seven-pass G-type receptor 3)
- Cep41 (centrosomal protein 41)
- Chd1 (chromodomain helicase DNA binding protein 1)
- Chka (choline kinase alpha)
- Col13a1 (collagen type XIII alpha 1 chain)
- Cpsf6 (cleavage and polyadenylation specific factor 6)
- Cth (cystathionine gamma-lyase)
- Cyb561 (cytochrome b-561)
- Cyp24a1 (cytochrome P450, family 24, subfamily a, polypeptide 1)
- Ddah1 (dimethylarginine dimethylaminohydrolase 1)
- Desi2 (desumoylating isopeptidase 2)
- Dnmt3a (DNA methyltransferase 3 alpha)
- Eed (embryonic ectoderm development)
- Elavl2 (ELAV like RNA binding protein 2)
- Eml4 (EMAP like 4)
- Erlin1 (ER lipid raft associated 1)
- Exoc6 (exocyst complex component 6)
- Extl2 (exostosin-like glycosyltransferase 2)
- Fam117b (family with sequence similarity 117, member B)
- Foxg1 (forkhead box G1)
- Gabra5 (gamma-aminobutyric acid type A receptor subunit alpha 5)
- Gabrb1 (gamma-aminobutyric acid type A receptor subunit beta1)
- Galnt3 (polypeptide N-acetylgalactosaminyltransferase 3)
- Gatm (glycine amidinotransferase)
- Glcci1 (glucocorticoid induced 1)
- Gldc (glycine decarboxylase)
- Gli2 (GLI family zinc finger 2)
- Gnai2 (G protein subunit alpha i2)
- Grm3 (glutamate metabotropic receptor 3)
- Il21r (interleukin 21 receptor)
- Katnbl1 (katanin regulatory subunit B1 like 1)
- Klf10 (KLF transcription factor 10)
- Klhl20 (kelch-like family member 20)
- Lhx8 (LIM homeobox 8)
- Mbnl3 (muscleblind-like splicing regulator 3)
- Mcf2l (MCF.2 cell line derived transforming sequence-like)
- Mfsd6 (major facilitator superfamily domain containing 6)
- Mier3 (MIER family member 3)
- Mitd1 (microtubule interacting and trafficking domain containing 1)
- Mttp (microsomal triglyceride transfer protein)
- Mtx1 (Metaxin 1)
- Myo9b (myosin IXb)
- Nfat5 (nuclear factor of activated T-cells 5)
- Nsg1 (neuronal vesicle trafficking associated 1)
- Osbpl8 (oxysterol binding protein-like 8)
- Oxr1 (oxidation resistance 1)
- Pawr (pro-apoptotic WT1 regulator)
- Pcdh17 (protocadherin 17)
- Pde7a (phosphodiesterase 7A)
- Pfn2 (profilin 2)
- Pgm1 (phosphoglucomutase 1)
- Pik3cd (phosphatidylinositol-4,5-bisphosphate 3-kinase, catalytic subunit delta)
- Pip4k2a (phosphatidylinositol-5-phosphate 4-kinase type 2 alpha)
- Plch1 (phospholipase C, eta 1)
- Plppr4 (phospholipid phosphatase related 4)
- Pnkd (PNKD metallo-beta-lactamase domain containing)
- Polr3e (RNA polymerase III subunit E)
- Polr3g (RNA polymerase III subunit G)
- Ppid (peptidylprolyl isomerase D)
- Ppp1r18 (protein phosphatase 1, regulatory subunit 18)
- Ppp3r1 (protein phosphatase 3, regulatory subunit B, alpha)
- Pptc7 (protein phosphatase targeting COQ7)
- Prdm1 (PR/SET domain 1)
- Ptgfrn (prostaglandin F2 receptor inhibitor)
- Ptpn13 (protein tyrosine phosphatase, non-receptor type 13)
- R3hdm1 (R3H domain containing 1)
- Rab32 (RAB32, member RAS oncogene family)
- Rapgef2 (Rap guanine nucleotide exchange factor 2)
- Rarg (retinoic acid receptor, gamma)
- Rasd1 (ras related dexamethasone induced 1)
- Rfx6 (regulatory factor X, 6)
- Rfx7 (regulatory factor X, 7)
- Rgs8 (regulator of G-protein signaling 8)
- Rhebl1 (RHEB like 1)
- Rimbp2 (RIMS binding protein 2)
- Rrad (RRAD, Ras related glycolysis inhibitor and calcium channel regulator)
- Rundc3b (RUN domain containing 3B)
- Runx2 (RUNX family transcription factor 2)
- Samd4a (sterile alpha motif domain containing 4A)
- Scara5 (scavenger receptor class A, member 5)
- Scn1a (sodium voltage-gated channel alpha subunit 1)
- Scn2a (sodium voltage-gated channel alpha subunit 2)
- Scn3a (sodium voltage-gated channel alpha subunit 3)
- Sema6b (semaphorin 6B)
- Setd5 (SET domain containing 5)
- Sgcb (sarcoglycan, beta)
- Six4 (SIX homeobox 4)
- Skp2 (S-phase kinase associated protein 2)
- Slc12a6 (solute carrier family 12, member 6)
- Slc15a2 (solute carrier family 15 member 2)
- Slc35f1 (solute carrier family 35, member F1)
- Slc7a10 (solute carrier family 7 member 10)
- Snapin (SNAP-associated protein)
- Snx16 (sorting nexin 16)
- Snx33 (sorting nexin 33)
- Socs1 (suppressor of cytokine signaling 1)
- Sox9 (SRY-box transcription factor 9)
- Spast (spastin)
- Spen (spen family transcriptional repressor)
- Srsf7 (serine and arginine rich splicing factor 7)
- Stim2 (stromal interaction molecule 2)
- Stk10 (serine/threonine kinase 10)
- Stk39 (serine threonine kinase 39)
- Stox2 (storkhead box 2)
- Tbc1d10b (TBC1 domain family, member 10b)
- Tmem181 (transmembrane protein 181)
- Tnrc6a (trinucleotide repeat containing adaptor 6A)
- Tnrc6b (trinucleotide repeat containing adaptor 6B)
- Trpm7 (transient receptor potential cation channel, subfamily M, member 7)
- Twf1 (twinfilin actin-binding protein 1)
- Xkr4 (XK related 4)
- Yaf2 (YY1 associated factor 2)
- Ythdf3 (YTH N6-methyladenosine RNA binding protein F3)

Transcript models since retired from RefSeq, score 80 or more (2):
NM_001106384, NM_001106635

microRNA: rno-miR-30a-5p
